# GO0021860 pyramidal neuron development

Organism: Rattus norvegicus
Source: miEAA, miRWalk GO mature

microRNAs (1):
rno-miR-494-3p
